Organism: Xenopus tropicalis
Source: Gene Ontology annotations
Aspect: biological process
Evidence codes: IBA biological aspect of ancestor

Genes annotated directly (1):
- tcap (titin-cap): involved in, IBA

GO term: detection of muscle stretch
The series of events by which a muscle stretch stimulus is received by a cell and converted into a molecular signal.
Identifier: GO:0035995
Parent terms: is a response to muscle stretch; is a detection of mechanical stimulus
